sodium:dicarboxylate symporter activity
Homo sapiens, Harmonizome dataset GO Molecular Function Annotations 2015

Catalysis of the transfer of a solute or solutes from one side of a membrane to the other according to the reaction: dicarboxylate(out) + Na+(out) = dicarboxylate(in) + Na+(in). (Gene Ontology, GO_0017153)

Link: http://amigo.geneontology.org/amigo/term/GO:0017153
Set type: molecular function

Genes (10):
SLC1A4 SLC1A7 SLC13A5 SLC1A1 SLC1A2 SLC1A5 SLC13A2 SLC13A3 SLC1A6 SLC1A3
